# regulation of mitotic cell cycle phase transition

Organism: Homo sapiens
Source: miEAA, miRPathDB GO Biological process mature

microRNAs (66):
hsa-miR-550a-3p hsa-miR-18a-5p hsa-miR-34a-5p hsa-miR-195-5p hsa-miR-203a-5p hsa-miR-16-1-3p hsa-miR-200a-3p hsa-miR-210-3p hsa-miR-193b-3p hsa-miR-125b-5p hsa-miR-192-5p hsa-miR-365a-3p hsa-miR-191-5p hsa-miR-96-5p hsa-miR-141-3p hsa-miR-449a hsa-miR-492 hsa-miR-155-5p hsa-miR-223-3p hsa-miR-16-5p hsa-miR-15a-5p hsa-miR-215-5p hsa-miR-212-3p hsa-miR-429 hsa-miR-548at-5p
hsa-miR-124-3p hsa-miR-200c-3p hsa-miR-200c-5p hsa-miR-206 hsa-miR-200b-3p hsa-miR-21-5p hsa-miR-126-3p hsa-miR-182-5p hsa-miR-497-5p hsa-miR-615-3p hsa-miR-5192 hsa-miR-27a-3p hsa-miR-422a hsa-miR-106a-5p hsa-miR-708-5p hsa-miR-22-3p hsa-miR-149-5p hsa-miR-186-5p hsa-miR-152-3p hsa-miR-100-5p hsa-miR-181b-5p hsa-miR-185-5p hsa-miR-5003-5p hsa-miR-99a-5p hsa-miR-196b-5p
hsa-miR-25-3p hsa-miR-34c-5p hsa-miR-6789-5p hsa-miR-92b-3p hsa-miR-29a-3p hsa-miR-424-5p hsa-miR-20a-5p hsa-miR-26a-5p hsa-miR-331-3p hsa-miR-148a-3p hsa-miR-15b-5p hsa-miR-92a-3p hsa-miR-4278 hsa-miR-574-3p hsa-miR-378a-3p hsa-miR-451a
